# combined oxidative phosphorylation deficiency 9

Organism: Mus musculus
Source: Alliance of Genome Resources disease annotations
Evidence codes: IEA electronic annotation

A combined oxidative phosphorylation deficiency that has material basis in homozygous or compound heterozygous mutation in the MRPL3 gene on chromosome 3q22.1.

Associated genes (1):
- Mrpl3 (mitochondrial ribosomal protein L3): implicated via orthology, IEA based on MRPL3 (Hsa)

Identifier: DOID:0111472
Synonyms: COMBINED OXIDATIVE PHOSPHORYLATION DEFECT TYPE 9; COXPD9; MRPL3-RELATED CONDITION
Parent terms: is a autosomal recessive disease; is a combined oxidative phosphorylation deficiency
